Fukuyama congenital muscular dystrophy
Homo sapiens, Alliance of Genome Resources disease annotations

A congenital muscular dystrophy-dystroglycanopathy type A that is characterized by muscle weakness, failure to thrive, severe intellectual and developmental disability, impaired vision and cardiac abnormalities and has material basis in mutation in the FKTN gene that produces the fukutin protein.

Identifier: DOID:0050559
Synonyms: FCMD; Fukuyama CMD; Fukuyama muscular dystrophy; Fukuyama Syndrome; Fukuyama type cerebromuscular dystrophy; Fukuyama type congenital muscular dystrophy
Parent terms: is a congenital muscular dystrophy-dystroglycanopathy type A
Evidence codes: IAGP association of genotype and phenotype; IEA electronic annotation; IEP expression pattern

Associated genes (2):
- DAG1 (dystroglycan 1): marker, IEP PMID:11445638
- FKTN (fukutin): marker, IEP PMID:11445638 | implicated via orthology, IEA based on Fktn (Mmu) | implicated, IAGP
